microRNA set: RP11-354K1.1
Species: Homo sapiens
Database: miEAA, NPInter mature

microRNAs (4):
hsa-miR-342-3p hsa-miR-377-3p hsa-miR-3118 hsa-miR-134-5p
